receptor recycling
Rattus norvegicus, Gene Ontology annotations

The process that results in the return of receptor molecules to an active state and an active cellular location after they have been stimulated by a ligand. An active state is when the receptor is ready to receive a signal.

Identifier: GO:0001881
Parent terms: is a receptor metabolic process
Child terms with annotated genes: protein import into peroxisome matrix, receptor recycling (7); insulin receptor recycling (5)
Aspect: biological process
Evidence codes: IBA biological aspect of ancestor; IEA electronic annotation; IMP mutant phenotype; ISO sequence orthology; ISS sequence or structural similarity; NAS non-traceable author statement

Genes annotated directly (15):
- Lmtk2 (lemur tyrosine kinase 2): involved in, IEA; ISO
- Nsg1 (neuronal vesicle trafficking associated 1): involved in, ISS; IBA; IEA; ISO
- Plekhj1 (pleckstrin homology domain containing J1): involved in, IEA
- Snx27 (sorting nexin 27): involved in, IBA; ISO
- Plekha3 (pleckstrin homology domain containing A3): involved in, IEA
- Als2 (alsin Rho guanine nucleotide exchange factor ALS2): acts upstream of or within, ISO
- Ehd3 (EH-domain containing 3): involved in, ISO
- Grin2a (glutamate ionotropic receptor NMDA type subunit 2A): involved in, IMP PMID:34233182
- Camlg (calcium modulating ligand): acts upstream of or within, ISO
- Rab40c (Rab40c, member RAS oncogene family): involved in, NAS PMID:15160388
- Arfgef2 (ARF guanine nucleotide exchange factor 2): involved in, ISS; IEA; ISO
- Rep15 (RAB15 effector protein): involved in, IEA; IBA; ISO
- Pheta1 (PH domain containing endocytic trafficking adaptor 1): involved in, IBA; ISO
- Rab11b (RAB11B, member RAS oncogene family): involved in, ISS; ISO
- Pheta2 (PH domain containing endocytic trafficking adaptor 2): involved in, IBA; IEA; ISO

Genes annotated directly: involved in, IBA (4):
Caly, Nsg2, Snx16, Snx17

Further genes annotated to more specific terms (12):
- Ctsd (cathepsin D)
- Ide (insulin degrading enzyme)
- Pex1 (peroxisomal biogenesis factor 1)
- Pex10 (peroxisomal biogenesis factor 10)
- Pex12 (peroxisomal biogenesis factor 12)
- Pex2 (peroxisomal biogenesis factor 2)
- Pex5 (peroxisomal biogenesis factor 5)
- Pex6 (peroxisomal biogenesis factor 6)
- Ptpn1 (protein tyrosine phosphatase, non-receptor type 1)
- Ptpn2 (protein tyrosine phosphatase, non-receptor type 2)
- Sorl1 (sortilin related receptor 1)
- Usp9x (ubiquitin specific peptidase 9, X-linked)
